regulation of type II interferon production (GO:0032649)
Homo sapiens, miEAA, GO Annotations indirect mature

microRNAs (89):
hsa-miR-4744, hsa-miR-6745, hsa-miR-876-3p, hsa-miR-1293, hsa-miR-1251-5p, hsa-miR-4509, hsa-miR-1262, hsa-miR-548w, hsa-miR-4323, hsa-miR-6851-5p, hsa-miR-6718-5p, hsa-miR-1245a, hsa-miR-106b-5p, hsa-miR-519d-3p, hsa-miR-548j-5p, hsa-miR-548ay-5p, hsa-miR-4701-3p, hsa-miR-548o-5p, hsa-miR-548i, hsa-miR-548av-5p, hsa-miR-203b-5p, hsa-miR-335-5p, hsa-miR-142-5p, hsa-miR-4756-3p, hsa-miR-6777-3p,
hsa-miR-548a-5p, hsa-miR-3165, hsa-miR-4460, hsa-miR-6880-5p, hsa-miR-6766-5p, hsa-miR-5684, hsa-miR-363-5p, hsa-miR-1287-3p, hsa-miR-8054, hsa-miR-4259, hsa-miR-6736-5p, hsa-miR-6792-5p, hsa-miR-20b-5p, hsa-miR-6783-5p, hsa-miR-7847-3p, hsa-miR-505-3p, hsa-miR-548bb-5p, hsa-miR-6731-3p, hsa-miR-548h-5p, hsa-miR-93-5p, hsa-miR-199a-5p, hsa-miR-141-5p, hsa-miR-5590-3p, hsa-miR-548ap-5p, hsa-miR-2355-5p,
hsa-miR-548l, hsa-miR-625-3p, hsa-miR-548y, hsa-miR-548ab, hsa-miR-3689d, hsa-miR-548k, hsa-miR-4536-5p, hsa-miR-548ar-5p, hsa-miR-6756-5p, hsa-miR-192-5p, hsa-miR-548aq-5p, hsa-miR-4708-5p, hsa-miR-146a-5p, hsa-miR-6741-5p, hsa-miR-548b-5p, hsa-miR-17-5p, hsa-miR-4286, hsa-miR-615-3p, hsa-miR-548au-5p, hsa-miR-3613-3p, hsa-miR-1-3p, hsa-miR-6769a-3p, hsa-miR-548c-5p, hsa-miR-548d-5p, hsa-miR-548as-5p,
hsa-miR-3943, hsa-miR-548ad-5p, hsa-miR-8071, hsa-miR-20a-5p, hsa-miR-548ae-5p, hsa-miR-559, hsa-miR-140-5p, hsa-let-7a-5p, hsa-miR-323a-5p, hsa-miR-4483, hsa-miR-106a-5p, hsa-miR-21-5p, hsa-miR-548am-5p, hsa-miR-548ak
